# PMC7810958-JCMM-25-397-s005.xlsx-Diff Data UP-Annotation

Organism: Homo sapiens
Source: Enrichr library Rummagene signatures
Set type: gene sets mined from supplementary tables of open-access papers
Resource: https://rummagene.com/

Labelled up (296):
MKRN1 MMP9 DCAF4L1 TNKS2 KLRC4 RMND5A ZNF644 AFF4 GBP1 CCNT1 H1-4 MSMO1 ZC3H11B COL15A1 GBP3 GBP2 CHMP4BP1 PRRC2C CXCL3 HSPH1 CCL20 SETD4 FGF1 CXCL2 ERBIN
TMEM87B H2AC19 GFPT2 ASXL1 CCDC186 ARHGAP21 CD55 NFIX EHF H2BC11 IL6ST HMGCR HCFC2 FAM13B KMT2C SCD H2AC4 TIPARP IDS DYNC1H1 LIPH LY96 USP9X RRAD IL24
ZNF326 MPZL3 PDLIM5 CRCP DHX9 CD22 UHMK1 EIF5A2 H4C9 FHIP2A BFSP1 CHMP4B LIPG NSDHL RAD23B SP110 WNK1 MAP4K4 PHF21A YAP1 MRPS6 DCAF4L2 CD14 TMEM242 CCDC93
SQLE SPAG9 ZKSCAN1 MICB N4BP2 PTPRE N4BP2L2 REEP3 ADAMTS9 BROX SP100 KLRC2 SLC1A3 H4C6 RESF1 ZNF562 THRA STAT3 C3 KDM4A ACTR2 CEP85L TGFBR2 MAPK8 SLC38A1
RBM26 KIRREL1 DICER1 ZXDC EFCAB14 SC5D PRKAB2 H4C13 TNRC6B H4C1 PAX8 CNOT4 RNPC3 MXD1 LTB TMEM234 WLS GLS AIM2 ARFIP1 DCAF4 HMGCS1 H4C2 GPCPD1 EPB41L2
CTSS PIP4K2A SDCBP2 SF3B1 NRBP1 SOD2 TM2D3 IL1A EIF4EBP2 CLSTN1 CNN2 BMP1 VPS50 HMOX1 RAP1A RIGI BAK1 DDX6 WWP2 FADS2 USP15 QKI SOS2 TAP1 PTPRR
CD2AP RNASEL IFIT2 LEPR MAPK9 H4C11 FDFT1 MMP1 CYP1A1 KLRC4-KLRK1 H2BC5 DCAF8 SLAIN2 CASP8 TGOLN2 ATF6 TAPBP FCHO2 WASL UVRAG TDG UBA6 KLF3 ARHGAP42 ANKRD12
KMT5B HSD17B7 IREB2 FOXN2 H4C5 DNAJC2 AFF1 MYH15 HMGA2 PALM2AKAP2 TET3 PARD6B SNIP1 DOCK9 CDK12 MMP3 FYTTD1 SEMA3C WASHC2A H2AC8 CASP1 WASHC2C MPHOSPH6 KLRC1 IBTK
LCP1 H4C12 ZC3H11A PTGS2 H1-2 ISM1 HDGF H4C3 ZNF561 KCTD10 STARD4 DNER CEP350 FAM168B IFITM10 DOCK4 MMAB TOR1AIP2 LARP4 ZNF266 MKRN4P CYP51A1 PPFIBP1 SERPINB2 SAA2
DDX17 IPO7 SSH2 SGK1 ZNFX1 MOB1A H4C15 FNIP1 CAMSAP2 NUFIP2 ACSL4 CREBRF TNFSF9 MLEC ADIPOR2 USP42 TRIP12 ZNF880 SPIRE1 SAA1 APP FILIP1L BIRC6 ESCO1 UFL1
H2BC13 VCPIP1 H4C16 SERPINA1 KLRK1 JAK1 ENTPD7 CAB39 CXCL1 TLR1 IL7R H4C4 WDR45 SNX9 ELF1 LSS BEND6 TMEM97 ZFYVE9 RBM27 ZC3H18 AHR VPS53 MICA NRIP1
ZC3HAV1 FAF2 H4C8 DHCR7 VNN1 EEIG1 H4C14 BOD1L1 PCMTD1 ZNF608 H2AC18 TNRC6A PI4K2A RANBP2 MARF1 EIF4A2 SETD2 SLMAP LRRD1 PDGFA PTPN11

Study: PMC7810958
